# protein histidyl modification to diphthamide

Organism: Xenopus laevis
Source: Gene Ontology annotations
Aspect: biological process
Evidence codes: IEA electronic annotation; ISS sequence or structural similarity

The modification of peptidyl-histidine to 2'-(3-carboxamido-3-(trimethylammonio)propyl)-L-histidine, known as diphthamide, found in translation elongation factor EF-2. The process occurs in eukaryotes and archaea but not eubacteria.

Genes annotated directly (5):
- dph1.L (diphthamide biosynthesis 1 L homeolog): acts upstream of or within, IEA; ISS
- dph2.L (diphthamide biosynthesis 2 L homeolog): acts upstream of or within, IEA; ISS
- dph3.L (diphthamide biosynthesis 3 L homeolog): acts upstream of or within, IEA
- dph5.S (diphthamide biosynthesis 5 S homeolog): acts upstream of or within, IEA
- dph6.L (diphthamine biosynthesis 6 L homeolog): acts upstream of or within, IEA

Identifier: GO:0017183
Synonyms: peptidyl-diphthamide anabolism from peptidyl-histidine; peptidyl-diphthamide biosynthetic process from peptidyl-histidine; peptidyl-diphthamide formation from peptidyl-histidine; peptidyl-diphthamide synthesis from peptidyl-histidine
Parent terms: is a protein modification process
